# RP1-18D14.7

Organism: Homo sapiens
Source: miEAA, NPInter mature

microRNAs (1):
- hsa-miR-106a-3p
